# Smith-Magenis syndrome

Organism: Homo sapiens
Source: Enrichr library DisGeNET
Set type: genes associated with a disease
Resource: https://www.disgenet.org

Genes (28):
HDAC4, MBD5, RAI1, ATXN3, CLOCK, GRIN2B, FLII, GAD2, RARA, TP53, TNFRSF13B, PMP22, HTC2, IFIH1, NUDT10, MYO15A, STS, PITX3, FMR1, SULT1E1, REM1, IQSEC2, NT5M, DEAF1, RIGI,
MFAP4, SREBF1, ERBB2
